# pericentriolar material

Organism: Drosophila melanogaster
Source: FlyBase phenotype annotations (phenotypic class, or the anatomical structure affected)

Genes whose perturbation gives this phenotype (6):
- chb (chromosome bows): chb<unspecified> PMID:10899121
- Grip84 (Gamma-tubulin ring protein 84): Grip84<PG36> PMID:16236791; Grip84<R20> (third instar larval stage) PMID:16236791
- tacc (transforming acidic coiled-coil protein): tacc<1> PMID:10637228
- cnn (centrosomin): cnn<E2> (embryonic stage 4) PMID:10469591; cnn<HK21> (embryonic stage 4) PMID:10469591
- Grip91 (Gamma-tubulin ring protein 91): Grip91<1> PMID:11124805; Grip91<S> PMID:11124805; Grip91<2> PMID:11124805
- grk (gurken): grk<2E12> (posterior) PMID:10830165
